GO term: positive regulation of protein localization to centrosome
Species: Caenorhabditis elegans
Database: Gene Ontology annotations
Description: Any process that activates or increases the frequency, rate or extent of protein localization to centrosome.
Identifier: GO:1904781
Synonyms: positive regulation of protein localisation to centrosome; up regulation of protein localisation to centrosome; up regulation of protein localization to centrosome; up-regulation of protein localisation to centrosome; up-regulation of protein localization to centrosome; upregulation of protein localisation to centrosome
Parent terms: is a positive regulation of protein localization; is a regulation of protein localization to centrosome
Regulates: positively regulates protein localization to centrosome
Aspect: biological process
Evidence codes: IGI genetic interaction; IMP mutant phenotype

Genes annotated directly (3):
- cye-1 (G1/S-specific cyclin-E): involved in, IGI with cdk-2 (has input spd-2; has input spd-5) PMID:17115027
- cdk-2 (Cyclin-dependent kinase 2;cyclin-dependent kinase): involved in, IGI with cye-1 (has input spd-2; has input spd-5; has input air-1; has input tbg-1; happens during embryo development) PMID:17115027
- air-1 (Aurora kinase): involved in, IMP PMID:17115027
